# OR6A2

Organism: Homo sapiens
Source: miEAA, miRTarBase mature

microRNAs (21):
- hsa-miR-6817-3p
- hsa-miR-6769b-3p
- hsa-miR-877-3p
- hsa-miR-4714-3p
- hsa-miR-432-5p
- hsa-miR-6731-3p
- hsa-miR-8058
- hsa-miR-6845-3p
- hsa-miR-7110-3p
- hsa-miR-6780a-3p
- hsa-miR-5009-5p
- hsa-miR-6873-3p
- hsa-miR-7111-3p
- hsa-miR-4279
- hsa-miR-3183
- hsa-miR-6503-3p
- hsa-miR-6881-3p
- hsa-miR-1269a
- hsa-miR-4529-3p
- hsa-miR-4723-3p
- hsa-miR-1269b
